GO term: regulation of microtubule cytoskeleton organization
Species: Caenorhabditis elegans
Database: Gene Ontology annotations
Description: Any process that modulates the frequency, rate or extent of the formation, arrangement of constituent parts, or disassembly of cytoskeletal structures comprising microtubules and their associated proteins.
Identifier: GO:0070507
Synonyms: regulation of microtubule cytoskeleton organisation; regulation of microtubule dynamics
Parent terms: is a regulation of microtubule-based process; is a regulation of cytoskeleton organization
Regulates: regulates microtubule cytoskeleton organization
Child terms with annotated genes: regulation of microtubule polymerization or depolymerization (24); Wnt signaling pathway, regulating spindle positioning (7); regulation of spindle organization (8)
Aspect: biological process
Evidence codes: IBA biological aspect of ancestor; IDA direct assay; IEA electronic annotation

Genes annotated directly (4):
- atat-2 (Alpha-tubulin N-acetyltransferase 2): involved in, IEA
- dyf-11 (TRAF3-interacting protein 1): involved in, IBA; IEA
- efa-6 (Exchange factor for Arf-6): involved in, IDA PMID:21076413
- mec-17 (Alpha-tubulin N-acetyltransferase 1;N-acetyltransferase domain-containing protein): involved in, IEA

Genes annotated directly: involved in, IBA (4):
- bicd-1 (Protein bicaudal D homolog)
- C44H4.6 (Protein kinase domain-containing protein)
- gsk-3 (Glycogen synthase kinase-3)
- gskl-1 (Protein kinase domain-containing protein;Putative serine/threonine-protein kinase gskl-1)

Further genes annotated to more specific terms (37):
- apr-1 (Adenomatous polyposis coli protein;Adenomatous polyposis coli protein-related protein 1)
- atx-2 (Ataxin-2 homolog;Sm domain-containing protein)
- ced-10 (Ras-related protein ced-10)
- cls-1 (Protein CLASP-1)
- dsh-2 (DiSHevelled related)
- ebp-1 (microtubule End Binding Protein)
- ebp-2 (Calponin homology domain-containing protein)
- ebp-3 (EB1 C-terminal domain-containing protein)
- exc-6 (Excretory canal abnormal protein 6)
- kin-19 (Casein kinase I isoform alpha)
- klp-7 (Kinesin-like protein)
- maph-1.1 (Microtubule-associated protein homolog maph-1.1)
- maph-1.2 (Microtubule-associated protein futsch)
- maph-1.3 (Microtubule-associated protein futsch)
- mig-14 (Protein wntless homolog)
- mig-2 (Ras-related C3 botulinum toxin substrate 1;Signal recognition particle protein)
- mig-5 (Segment polarity protein dishevelled homolog mig-5)
- mom-1 (Protein-serine O-palmitoleoyltransferase porcupine)
- mom-5 (Protein mom-5)
- ndc-80 (Kinetochore protein ndc-80)
- npp-21 (TPR_MLP1_2 domain-containing protein)
- pab-1 (Polyadenylate-binding protein)
- ptrn-1 (Patronin (microtubule-binding protein) homolog)
- ran-3 (Regulator of chromosome condensation)
- ska-1 (SKA complex subunit 1)
- spas-1 (Spastin homolog)
- spat-1 (Protein aurora borealis)
- spc-1 (Spectrin alpha chain)
- szy-20 (SUZ domain-containing protein;Suppressor of zyg-1 protein 20)
- tac-1 (Transforming acid coiled-coil-containing protein 1)
- unc-33 (Amidohydrolase-related domain-containing protein;Protein unc-33)
- unc-44 (AO66 ankyrin;Ankyrin-2;Trans-sialidase;UNC-44;ZU5 domain-containing protein)
- unc-5 (Netrin receptor unc-5)
- unc-6 (Netrin unc-6)
- Y67D2.5 (N-acetyltransferase 9-like protein)
- zyg-1 (putative serine/threonine-protein kinase zyg-1)
- zyg-8 (Serine/threonine-protein kinase zyg-8)
